# impaired neuronal migration

Organism: Mus musculus
Source: Mouse Genome Informatics, Mammalian Phenotype annotations of single-gene genotypes

reduced ability or inability of immature neurons to move from germinal zones to specific positions where they will reside as they mature

Genes whose perturbation gives this phenotype (9):
- Apaf1 (apoptotic peptidase activating factor 1): Apaf1<tm1Her>/Apaf1<tm1Her> PMID:10656767
- Arx (aristaless related homeobox): Arx<tm1Kki>/Y PMID:12379852
- Cdkn1b (cyclin dependent kinase inhibitor 1B): Cdkn1b<tm1Mlf>/Cdkn1b<tm1Mlf> PMID:16705040
- Celsr3 (cadherin, EGF LAG seven-pass G-type receptor 3): Celsr3<tm1Mrc>/Celsr3<tm1Mrc> PMID:19332558
- Crmp1 (collapsin response mediator protein 1): Crmp1<tm1Pako>/Crmp1<tm1Pako> PMID:17121542
- Erbb3 (erb-b2 receptor tyrosine kinase 3): Erbb3<tm1Gne>/Erbb3<tm1Gne> PMID:9362461
- Plaur (plasminogen activator, urokinase receptor): Plaur<tm1Mlg>/Plaur<tm1Mlg> PMID:11343646
- Top2b (topoisomerase (DNA) II beta): Top2b<tm2.1Jcw>/Top2b<tm2.1Jcw> PMID:12773624
- Tuba1a (tubulin, alpha 1A): Tuba1a<Jna>/Tuba1a<+> PMID:17218254

Further genes annotated to more specific terms (9):
Lhx6 Map3k12 Plxna2 Ywhae Nrp1 Nde1 Pip5k1c Kif2a Myh10

Identifier: MP:0014551
Parent terms: is a abnormal neuronal migration
Child terms with annotated genes: decreased neuronal migration (7); delayed neuronal migration (2)
